Organism: Xenopus tropicalis
Source: Alliance of Genome Resources disease annotations
Evidence codes: IEA electronic annotation

Associated genes (1):
- prop1 (PROP paired-like homeobox 1): implicated via orthology, IEA based on PROP1 (Hsa)

Disease: combined pituitary hormone deficiency 2
A combined pituitary hormone deficiency that has material basis in homozygous or compound heterozygous mutation in the PROP1 gene on chromosome 5q35.
Identifier: DOID:0061020
Synonyms: ateliotic dwarfism with hypogonadism; combined pituitary hormone deficiency type 2; CPHD2; Hanhart dwarfism; pituitary dwarfism III
Parent terms: is a autosomal recessive disease; is a combined pituitary hormone deficiency
